Monkeypox virus EEV glycoprotein
Homo sapiens, Enrichr library Virus-Host PPI P-HIPSTer 2020

Set type: human proteins that interact, or are predicted to interact, with a virus or viral protein
Resource: http://phipster.org/

Genes (134):
- A8MT79
- ACAN (aggrecan)
- APP (amyloid beta precursor protein)
- ASGR1 (asialoglycoprotein receptor 1)
- ASGR2 (asialoglycoprotein receptor 2)
- ATM (ATM serine/threonine kinase)
- B2M (beta-2-microglobulin)
- BAG3 (BAG cochaperone 3)
- BCAN (brevican)
- CCL28 (C-C motif chemokine ligand 28)
- CD1C (CD1c molecule)
- CD1E (CD1e molecule)
- CD207 (CD207 molecule)
- CD209 (CD209 molecule)
- CD248 (CD248 molecule)
- CD302 (CD302 molecule)
- CD69 (CD69 molecule)
- CD72 (CD72 molecule)
- CLEC10A (C-type lectin domain containing 10A)
- CLEC11A (C-type lectin domain containing 11A)
- CLEC12A (C-type lectin domain family 12 member A)
- CLEC12B (C-type lectin domain family 12 member B)
- CLEC14A (C-type lectin domain containing 14A)
- CLEC17A (C-type lectin domain containing 17A)
- CLEC18A (C-type lectin domain family 18 member A)
- CLEC18C (C-type lectin domain family 18 member C)
- CLEC1A (C-type lectin domain family 1 member A)
- CLEC1B (C-type lectin domain family 1 member B)
- CLEC2A (C-type lectin domain family 2 member A)
- CLEC2B (C-type lectin domain family 2 member B)
- CLEC2D (C-type lectin domain family 2 member D)
- CLEC2L (C-type lectin domain family 2 member L)
- CLEC3A (C-type lectin domain family 3 member A)
- CLEC3B (C-type lectin domain family 3 member B)
- CLEC4A (C-type lectin domain family 4 member A)
- CLEC4C (C-type lectin domain family 4 member C)
- CLEC4D (C-type lectin domain family 4 member D)
- CLEC4E (C-type lectin domain family 4 member E)
- CLEC4F (C-type lectin domain family 4 member F)
- CLEC4G (C-type lectin domain family 4 member G)
- CLEC4M (C-type lectin domain family 4 member M)
- CLEC5A (C-type lectin domain containing 5A)
- CLEC6A (C-type lectin domain containing 6A)
- CLEC7A (C-type lectin domain containing 7A)
- CLEC9A (C-type lectin domain containing 9A)
- COL14A1 (collagen type XIV alpha 1 chain)
- COLEC10 (collectin subfamily member 10)
- COLEC11 (collectin subfamily member 11)
- COLEC12 (collectin subfamily member 12)
- CSNK2A1 (casein kinase 2 alpha 1)
- CXCL1 (C-X-C motif chemokine ligand 1)
- CXCL9 (C-X-C motif chemokine ligand 9)
- DGCR2 (DiGeorge syndrome critical region gene 2)
- ENO1 (enolase 1)
- FCER2 (Fc epsilon receptor II)
- FCGRT (Fc gamma receptor and transporter)
- FN1 (fibronectin 1)
- GRB2 (growth factor receptor bound protein 2)
- HFE (homeostatic iron regulator)
- HLA-A (major histocompatibility complex, class I, A)
- HLA-B (major histocompatibility complex, class I, B)
- HLA-C (major histocompatibility complex, class I, C)
- HLA-DMA (major histocompatibility complex, class II, DM alpha)
- HLA-DPA1 (major histocompatibility complex, class II, DP alpha 1)
- HLA-DQA1 (major histocompatibility complex, class II, DQ alpha 1)
- HLA-DQA2 (major histocompatibility complex, class II, DQ alpha 2)
- HLA-DRA (major histocompatibility complex, class II, DR alpha)
- HLA-DRB1 (major histocompatibility complex, class II, DR beta 1)
- HLA-DRB3 (major histocompatibility complex, class II, DR beta 3)
- HLA-E (major histocompatibility complex, class I, E)
- HLA-G (major histocompatibility complex, class I, G)
- HLA-H (major histocompatibility complex, class I, H (pseudogene))
- HSPA5 (heat shock protein family A (Hsp70) member 5)
- ICOSLG (inducible T cell costimulator ligand)
- IGFN1 (immunoglobulin like and fibronectin type III domain containing 1)
- ITGA10 (integrin subunit alpha 10)
- ITGA4 (integrin subunit alpha 4)
- KLRB1 (killer cell lectin like receptor B1)
- KLRC1 (killer cell lectin like receptor C1)
- KLRC2 (killer cell lectin like receptor C2)
- KLRC3 (killer cell lectin like receptor C3)
- KLRD1 (killer cell lectin like receptor D1)
- KLRF1 (killer cell lectin like receptor F1)
- KLRF2 (killer cell lectin like receptor F2)
- KLRG1 (killer cell lectin like receptor G1)
- KLRG2 (killer cell lectin like receptor G2)
- KLRK1 (killer cell lectin like receptor K1)
- LY75 (lymphocyte antigen 75)
- MBL2 (mannose binding lectin 2)
- MR1 (major histocompatibility complex, class I-related)
- MRC1 (mannose receptor C-type 1)
- MRC2 (mannose receptor C-type 2)
- MYOM1 (myomesin 1)
- NCAN (neurocan)
- OLR1 (oxidized low density lipoprotein receptor 1)
- PABPC1 (poly(A) binding protein cytoplasmic 1)
- PF4 (platelet factor 4)
- PF4V1 (platelet factor 4 variant 1)
- PKD1 (polycystin 1, transient receptor potential channel interacting)
- PKD1L2 (polycystin 1 like 2 (gene/pseudogene))
- PKD1L3 (polycystin 1 like 3, transient receptor potential channel interacting)
- PLA2R1 (phospholipase A2 receptor 1)
- PRG2 (proteoglycan 2, pro eosinophil major basic protein)
- PRG3 (proteoglycan 3, pro eosinophil major basic protein 2)
- PSMD4 (proteasome 26S subunit ubiquitin receptor, non-ATPase 4)
- RAET1L (retinoic acid early transcript 1L)
- REG1A (regenerating family member 1 alpha)
- REG1B (regenerating family member 1 beta)
- REG3A (regenerating family member 3 alpha)
- REG3G (regenerating family member 3 gamma)
- REG4 (regenerating family member 4)
- SELE (selectin E)
- SFN (stratifin)
- SFTPA1 (surfactant protein A1)
- SFTPA2 (surfactant protein A2)
- SFTPD (surfactant protein D)
- SRC (SRC proto-oncogene, non-receptor tyrosine kinase)
- STAT1 (signal transducer and activator of transcription 1)
- STAT3 (signal transducer and activator of transcription 3)
- TAPBPL (TAP binding protein like)
- TNR (tenascin R)
- TUBB (tubulin beta class I)
- ULBP1 (UL16 binding protein 1)
- ULBP2 (UL16 binding protein 2)
- ULBP3 (UL16 binding protein 3)
- VCAM1 (vascular cell adhesion molecule 1)
- VCAN (versican)
- VWF (von Willebrand factor)
- YWHAB (tyrosine 3-monooxygenase/tryptophan 5-monooxygenase activation protein beta)
- YWHAE (tyrosine 3-monooxygenase/tryptophan 5-monooxygenase activation protein epsilon)
- YWHAG (tyrosine 3-monooxygenase/tryptophan 5-monooxygenase activation protein gamma)
- YWHAH (tyrosine 3-monooxygenase/tryptophan 5-monooxygenase activation protein eta)
- YWHAQ (tyrosine 3-monooxygenase/tryptophan 5-monooxygenase activation protein theta)
- YWHAZ (tyrosine 3-monooxygenase/tryptophan 5-monooxygenase activation protein zeta)
